GO term: phosphorelay signal transduction system
Species: Dictyostelium discoideum
Database: Gene Ontology annotations
Description: A conserved series of molecular signals found in prokaryotes and eukaryotes; involves autophosphorylation of a histidine kinase and the transfer of the phosphate group to an aspartate that then acts as a phospho-donor to response regulator proteins.
Identifier: GO:0000160
Synonyms: histidyl-aspartyl phosphorelay
Parent terms: is a intracellular signal transduction
Child terms with annotated genes: osmosensory signaling via phosphorelay pathway (1)
Aspect: biological process
Evidence codes: IBA biological aspect of ancestor; IDA direct assay; IEA electronic annotation; IMP mutant phenotype; ISS sequence or structural similarity

Genes annotated directly (5):
- regA (cAMP phosphodiesterase): involved in, IMP PMID:10488068; IEA
- DDB_G0273811 (hypothetical protein): involved in, IBA
- DDB_G0273339 (hypothetical protein): involved in, IBA
- rdeA (Hpt domain-containing protein): involved in, IDA PMID:10488068; IMP PMID:9582274; IEA; IBA
- dokA (histidine kinase): acts upstream of or within, ISS PMID:8670893 | involved in, IEA; IBA

Genes annotated directly: involved in, IEA (6):
- dhkG (HisK family protein kinase)
- DDB_G0268012 (response regulator receiver domain-containing protein)
- dhkJ (HisK family protein kinase)
- dhkC (HisK family protein kinase)
- acrA (adenylate cyclase)
- dhkD (HisK family protein kinase)

Genes annotated directly: involved in, IEA; IBA (12):
- DDB_G0270056 (hypothetical protein)
- DDB_G0291424 (hypothetical protein)
- dhkB (HisK family protein kinase)
- dhkH (HisK family protein kinase)
- dhkK (HisK family protein kinase)
- dhkL (HisK family protein kinase)
- dhkI-1 (HisK family protein kinase)
- dhkA (HisK family protein kinase)
- dhkM (HisK family protein kinase)
- dhkE (HisK family protein kinase)
- DDB_G0287725 (hypothetical protein)
- dhkF (HisK family protein kinase)
